Organism: Caenorhabditis elegans
Source: Alliance of Genome Resources curated wild-type expression

Genes expressed here (5):
- pes-1 (Forkhead box protein pes-1): (Nematoda Life Stage, in situ reporter) PMID:8162851
- ten-1 (EGF-like domain-containing protein;Teneurin-1;Tox-GHH domain-containing protein): (Nematoda Life Stage, in situ reporter) PMID:15936327
- hlh-2 (Helix-loop-helix protein hlh-2): (Nematoda Life Stage, immunohistochemistry) PMID:9187144
- egl-18 (Putative transcription factor egl-18): (Nematoda Life Stage, in situ reporter) PMID:11532911
- elt-6 (Transcription factor elt-6): (Nematoda Life Stage, in situ reporter) PMID:11532911

Structure: ABprpapaa
embryonic cell
Identifier: WBbt:0006446
Parent terms: is a embryonic cell
